# protein palmitoylation

Organism: Xenopus tropicalis
Source: Gene Ontology annotations
Aspect: biological process
Evidence codes: ISS sequence or structural similarity

The covalent attachment of a palmitoyl group to a protein.

Genes annotated directly (1):
- selenok (selenoprotein K): acts upstream of or within, ISS

Identifier: GO:0018345
Synonyms: protein amino acid palmitoylation
Parent terms: is a protein lipidation; is a protein acylation
